microRNA set: regulation of lysosome size (GO:0062196)
Species: Mus musculus
Database: miEAA, GO Annotations indirect mature

microRNAs (12):
mmu-miR-129-5p, mmu-miR-149-5p, mmu-miR-185-5p, mmu-miR-3064-5p, mmu-miR-3085-3p, mmu-miR-3087-3p, mmu-miR-3112-5p, mmu-miR-3470b, mmu-miR-3473a, mmu-miR-376c-3p, mmu-miR-7b-5p, mmu-miR-882
